Relations of Homo sapiens MIR21 in curated interaction databases, through Pathway Commons

MIR21 interacts with AGO2 (BioGRID) [PMID 28624440]; AIMP2 (BioGRID) [PMID 28431233]; APOBEC3B (BioGRID) [PMID 28431233]; ATF1 (BioGRID) [PMID 28431233]; ATXN2L (BioGRID) [PMID 28431233]; C1QBP (BioGRID) [PMID 28431233]; CELF1 (BioGRID) [PMID 28431233]; CELF2 (BioGRID) [PMID 28431233]; CPSF1 (BioGRID) [PMID 28431233]; CSTF3 (BioGRID) [PMID 28431233]; DARS1 (BioGRID) [PMID 28431233]; DDX1 (BioGRID) [PMID 28431233]; DDX21 (BioGRID) [PMID 28431233]; DDX3X (BioGRID) [PMID 28431233]; DHX36 (BioGRID) [PMID 28431233]; DHX37 (BioGRID) [PMID 28431233]; EDC4 (BioGRID) [PMID 28431233]; EIF2AK2 (BioGRID) [PMID 28431233]; EPRS1 (BioGRID) [PMID 28431233]; ERAL1 (BioGRID) [PMID 28431233]; ESRP1 (BioGRID) [PMID 28431233]; FAM98A (BioGRID) [PMID 28431233]; FUS (BioGRID) [PMID 28431233]; G3BP2 (BioGRID) [PMID 28431233]; HNRNPA0 (BioGRID) [PMID 28431233].
MIR21 interacts with HNRNPA1 (BioGRID) [PMID 28431233]; HNRNPA2B1 (BioGRID) [PMID 28431233]; HNRNPA3 (BioGRID) [PMID 28431233]; HNRNPF (BioGRID) [PMID 28431233]; HNRNPH1 (BioGRID) [PMID 28431233]; HNRNPH2 (BioGRID) [PMID 28431233]; HNRNPH3 (BioGRID) [PMID 28431233]; HNRNPK (BioGRID) [PMID 28431233]; HNRNPL (BioGRID) [PMID 28431233]; HNRNPM (BioGRID) [PMID 28431233]; HNRNPR (BioGRID) [PMID 28431233]; IARS1 (BioGRID) [PMID 28431233]; IGF2BP1 (BioGRID) [PMID 28431233]; IGF2BP2 (BioGRID) [PMID 28431233]; IGF2BP3 (BioGRID) [PMID 28431233]; KARS1 (BioGRID) [PMID 28431233]; KNOP1 (BioGRID) [PMID 28431233]; LARP7 (BioGRID) [PMID 28431233]; LARS1 (BioGRID) [PMID 28431233]; LIN28A (BioGRID) [PMID 28431233]; LRPPRC (BioGRID) [PMID 28431233]; MARS1 (BioGRID) [PMID 28431233]; MATR3 (BioGRID) [PMID 28431233]; MSI2 (BioGRID) [PMID 28431233]; MYEF2 (BioGRID) [PMID 28431233].
MIR21 interacts with NOL6 (BioGRID) [PMID 28431233]; NONO (BioGRID) [PMID 28431233]; NUDT16L1 (BioGRID) [PMID 28431233]; NUFIP2 (BioGRID) [PMID 28431233]; PATL1 (BioGRID) [PMID 28431233]; PDCD11 (BioGRID) [PMID 28431233]; PGAM5 (BioGRID) [PMID 28431233]; PTBP1 (BioGRID) [PMID 28431233]; PTBP3 (BioGRID) [PMID 28431233]; PTCD3 (BioGRID) [PMID 28431233]; PUF60 (BioGRID) [PMID 28431233]; PUM1 (BioGRID) [PMID 28431233]; PURA (BioGRID) [PMID 28431233]; QARS1 (BioGRID) [PMID 28431233]; RARS1 (BioGRID) [PMID 28431233]; RBFOX2 (BioGRID) [PMID 28431233]; RBM10 (BioGRID) [PMID 28431233]; RBM14 (BioGRID) [PMID 28431233]; RBM14-RBM4 (BioGRID) [PMID 28431233]; RBM17 (BioGRID) [PMID 28431233]; RBM4 (BioGRID) [PMID 28431233]; RBM4B (BioGRID) [PMID 28431233]; RTCA (BioGRID) [PMID 28431233]; RTCB (BioGRID) [PMID 28431233]; SF3B1 (BioGRID) [PMID 28431233].
MIR21 interacts with SF3B2 (BioGRID) [PMID 28431233]; SF3B3 (BioGRID) [PMID 28431233]; SF3B4 (BioGRID) [PMID 28431233]; SF3B5 (BioGRID) [PMID 28431233]; SFPQ (BioGRID) [PMID 28431233]; SPOUT1 (BioGRID) [PMID 28431233]; SUGP2 (BioGRID) [PMID 28431233]; SYMPK (BioGRID) [PMID 28431233]; SYNCRIP (BioGRID) [PMID 28431233]; TAF15 (BioGRID) [PMID 28431233]; TENT2 (BioGRID) [PMID 28431233]; TRA2A (BioGRID) [PMID 28431233]; TRA2B (BioGRID) [PMID 28431233]; TRIM25 (BioGRID) [PMID 28431233]; U2SURP (BioGRID) [PMID 28431233]; UPF1 (BioGRID) [PMID 28431233]; USP36 (BioGRID) [PMID 28431233]; UTP20 (BioGRID) [PMID 28431233]; YBX1 (BioGRID) [PMID 28431233]; YBX2 (BioGRID) [PMID 28431233]; YBX3 (BioGRID) [PMID 28431233]; ZFR (BioGRID) [PMID 28431233]; ZNF106 (BioGRID) [PMID 28431233].